Organism: Mus musculus
Source: miEAA, miRTarBase mature

microRNAs (17):
mmu-miR-297c-5p mmu-miR-466e-5p mmu-miR-466d-5p mmu-miR-466l-5p mmu-miR-297b-5p mmu-miR-466a-5p mmu-miR-466k mmu-miR-1198-5p mmu-miR-30e-5p mmu-miR-142a-3p mmu-miR-297a-5p mmu-miR-380-3p mmu-miR-26a-5p mmu-miR-466i-5p mmu-miR-1187 mmu-miR-466p-5p mmu-miR-511-3p

microRNA set: Sema6a
